# precancerous polyps

Organism: Homo sapiens
Source: DisGeNET, all sources
Class: Neoplastic Process

Score below 0.1, mostly text-mined (17):
- IGF1 (insulin like growth factor 1)
- IL13 (interleukin 13)
- NHS (NHS actin remodeling regulator)
- H4C9 (H4 clustered histone 9)
- H4C1 (H4 clustered histone 1)
- H4C4 (H4 clustered histone 4)
- H4C6 (H4 clustered histone 6)
- H4C12 (H4 clustered histone 12)
- H4C11 (H4 clustered histone 11)
- H4C3 (H4 clustered histone 3)
- H4C8 (H4 clustered histone 8)
- H4C2 (H4 clustered histone 2)
- H4C5 (H4 clustered histone 5)
- H4C13 (H4 clustered histone 13)
- H4C14 (H4 clustered histone 14)
- H4C16 (H4 histone 16)
- H4C15 (H4 clustered histone 15)

UMLS: C1335468
